Organism: Homo sapiens
Source: Enrichr library BioPlex 2017
Set type: proteins that physically interact with the named protein or belong to its complex
Resource: http://bioplex.hms.harvard.edu/

Genes (14):
ACADVL AP2M1 BTRC CCDC6 CTBP1 CTNNA3 CTNNBIP1 FBXW11 IQCN LIN7C LZTS2 SYNC ZNF408 ZNF785

Gene set: APC
